# small-subunit processome

Organism: Macaca mulatta
Source: Gene Ontology annotations
Aspect: cellular component
Evidence codes: IBA biological aspect of ancestor; IEA electronic annotation

A large ribonucleoprotein complex that is an early preribosomal complex. In S. cerevisiae, it has a size of 80S and consists of the 35S pre-rRNA, early-associating ribosomal proteins most of which are part of the small ribosomal subunit, the U3 snoRNA and associated proteins.

Genes annotated directly: part of, IBA; IEA (28):
PWP2 NAT10 UTP14A UTP6 WDR3 F6SX23 UTP11 NOP58 UTP18 AATF NGDN NOL6 FBL SNU13 UTP23 EMG1 RRP9 UTP14C HEATR1 IMP3 WDR46 WDR36 KRR1 NOP14 MPHOSPH10
IMP4 RCL1 RPS13

Genes annotated directly: part of, IEA (24):
UTP15 LOC718909 DNTTIP2 XRCC5 RPS16 DIMT1 RPS9 RPS14 DHX37 RPS28 WDR43 RPS4X NOL7 RPS11 RPS27 EXOSC10 WDR75 RPS5 FSAF1 RPS19BP1 PRKDC TBL3 BMS1 RRP7A

Genes annotated directly: part of, IEA; IBA (4):
- FCF1 (FCF1 rRNA-processing protein)
- NOP56 (NOP56 ribonucleoprotein)
- UTP20 (UTP20 small subunit processome component)
- UTP4 (UTP4 small subunit processome component)

Genes annotated directly: part of, IBA (9):
- FBLL1 (fibrillarin like 1)
- NOL10 (nucleolar protein 10)
- UTP25 (UTP25 small subunit processome component)
- NOC4L (nucleolar complex associated 4 homolog)
- F6UCW2
- PDCD11 (programmed cell death 11)
- RPS7 (ribosomal protein S7)
- DCAF13 (DDB1 and CUL4 associated factor 13)
- LOC698056 (DDB1- and CUL4-associated factor 13)

Identifier: GO:0032040
Synonyms: small subunit processome; SSU processome
Parent terms: is a preribosome; is a nuclear protein-containing complex; part of nucleolus
